DOF6 binding targets (part 2 of 2)
Arabidopsis thaliana, Plant Cistrome DAP-seq (O'Malley et al. 2016)

Family: C2C2dof
Product: Dof-type zinc finger DNA-binding family protein
GEO sample: GSM1925182
Assay: DAP-seq on PCR-amplified, unmethylated leaf genomic DNA
Peaks: 17475
Target rule: peak summit from 1,000 bp upstream to 200 bp downstream of the gene start

Genes with a peak near their start, continued:
AT4G16050, AT4G16140, AT4G16270, AT4G16442, AT4G16447, AT4G16451, AT4G16465, AT4G16550, AT4G16610, AT4G16680, AT4G16695, AT4G16720, AT4G16765, AT4G16770, AT4G16807, AT4G16850, AT4G17085, AT4G17240, AT4G17245, AT4G17250, AT4G17280, AT4G17565, AT4G17660, AT4G17720, AT4G17760,
AT4G17765, AT4G17810, AT4G17900, AT4G17960, AT4G17998, AT4G18180, AT4G18220, AT4G18280, AT4G18340, AT4G18372, AT4G18465, AT4G18520, AT4G18570, AT4G18590, AT4G18596, AT4G18690, AT4G18815, AT4G18820, AT4G18840, AT4G18850, AT4G18950, AT4G18970, AT4G19150, AT4G19160, AT4G19180,
AT4G19200, AT4G19220, AT4G19370, AT4G19400, AT4G19410, AT4G19440, AT4G19460, AT4G19570, AT4G19580, AT4G19590, AT4G19670, AT4G19740, AT4G19830, AT4G20040, AT4G20095, AT4G20150, AT4G20160, AT4G20190, AT4G20300, AT4G20430, AT4G20450, AT4G20760, AT4G20800, AT4G20970, AT4G21065,
AT4G21216, AT4G21240, AT4G21260, AT4G21500, AT4G21700, AT4G21865, AT4G21870, AT4G21880, AT4G21895, AT4G21910, AT4G21930, AT4G21970, AT4G22060, AT4G22160, AT4G22165, AT4G22170, AT4G22212, AT4G22250, AT4G22280, AT4G22560, AT4G22730, AT4G22900, AT4G22940, AT4G22960, AT4G22980,
AT4G23000, AT4G23040, AT4G23050, AT4G23350, AT4G23380, AT4G23390, AT4G23432, AT4G23440, AT4G23520, AT4G23530, AT4G23720, AT4G23870, AT4G23895, AT4G23900, AT4G23930, AT4G24015, AT4G24025, AT4G24030, AT4G24050, AT4G24060, AT4G24090, AT4G24110, AT4G24204, AT4G24231, AT4G24265,
AT4G24300, AT4G24310, AT4G24320, AT4G24420, AT4G24565, AT4G24710, AT4G24805, AT4G24910, AT4G25170, AT4G25260, AT4G25330, AT4G25433, AT4G25580, AT4G25600, AT4G25835, AT4G25980, AT4G26040, AT4G26130, AT4G26390, AT4G26470, AT4G26483, AT4G26490, AT4G26620, AT4G26675, AT4G26701,
AT4G26710, AT4G26790, AT4G26810, AT4G26910, AT4G26920, AT4G26950, AT4G27130, AT4G27240, AT4G27435, AT4G27450, AT4G27560, AT4G27657, AT4G27740, AT4G27745, AT4G27810, AT4G27885, AT4G27890, AT4G27980, AT4G28085, AT4G28100, AT4G28290, AT4G28300, AT4G28330, AT4G28380, AT4G28650,
AT4G28770, AT4G28775, AT4G28780, AT4G28800, AT4G28811, AT4G28840, AT4G28940, AT4G29020, AT4G29033, AT4G29035, AT4G29100, AT4G29420, AT4G29450, AT4G29490, AT4G29590, AT4G29600, AT4G29620, AT4G29640, AT4G29650, AT4G29680, AT4G29790, AT4G29920, AT4G29950, AT4G29960, AT4G30020,
AT4G30040, AT4G30250, AT4G30260, AT4G30330, AT4G30350, AT4G30500, AT4G30770, AT4G30940, AT4G31000, AT4G31030, AT4G31100, AT4G31110, AT4G31240, AT4G31248, AT4G31250, AT4G31265, AT4G31280, AT4G31330, AT4G31360, AT4G31408, AT4G31410, AT4G31460, AT4G31620, AT4G31630, AT4G31640,
AT4G31660, AT4G31740, AT4G31985, AT4G32140, AT4G32272, AT4G32330, AT4G32350, AT4G32390, AT4G32440, AT4G32475, AT4G32580, AT4G32590, AT4G32600, AT4G32620, AT4G32785, AT4G32860, AT4G32950, AT4G33110, AT4G33130, AT4G33140, AT4G33160, AT4G33170, AT4G33280, AT4G33290, AT4G33400,
AT4G33440, AT4G33700, AT4G33820, AT4G33860, AT4G33890, AT4G33900, AT4G33960, AT4G34180, AT4G34220, AT4G34320, AT4G34540, AT4G34555, AT4G34588, AT4G34600, AT4G34630, AT4G34881, AT4G34960, AT4G35070, AT4G35110, AT4G35140, AT4G35270, AT4G35320, AT4G35335, AT4G35360, AT4G35370,
AT4G35380, AT4G35500, AT4G35540, AT4G35660, AT4G35720, AT4G35725, AT4G35730, AT4G35750, AT4G35850, AT4G35987, AT4G36032, AT4G36080, AT4G36140, AT4G36170, AT4G36270, AT4G36390, AT4G36430, AT4G36470, AT4G36520, AT4G36550, AT4G36590, AT4G36635, AT4G36750, AT4G36840, AT4G36860,
AT4G36970, AT4G36988, AT4G37022, AT4G37080, AT4G37100, AT4G37180, AT4G37250, AT4G37280, AT4G37380, AT4G37420, AT4G37510, AT4G37520, AT4G37550, AT4G37660, AT4G37690, AT4G37700, AT4G37860, AT4G37900, AT4G37920, AT4G38050, AT4G38215, AT4G38250, AT4G38401, AT4G38410, AT4G38480,
AT4G38730, AT4G38780, AT4G38781, AT4G38790, AT4G38810, AT4G38980, AT4G39040, AT4G39110, AT4G39170, AT4G39190, AT4G39230, AT4G39235, AT4G39240, AT4G39270, AT4G39360, AT4G39380, AT4G39470, AT4G39675, AT4G39700, AT4G39720, AT4G39753, AT4G39760, AT4G39795, AT4G39820, AT4G39830,
AT4G39840, AT4G39900, AT4G39970, AT4G39985, AT4G40000, AT4G40040, AT4G40080, AT5G01020, AT5G01030, AT5G01050, AT5G01090, AT5G01110, AT5G01140, AT5G01170, AT5G01200, AT5G01250, AT5G01300, AT5G01430, AT5G01440, AT5G01542, AT5G01660, AT5G01720, AT5G01880, AT5G01881, AT5G01910,
AT5G01980, AT5G02000, AT5G02025, AT5G02080, AT5G02140, AT5G02330, AT5G02435, AT5G02440, AT5G02550, AT5G02570, AT5G02580, AT5G02610, AT5G02700, AT5G02710, AT5G02760, AT5G02910, AT5G02930, AT5G03180, AT5G03220, AT5G03230, AT5G03250, AT5G03310, AT5G03380, AT5G03390, AT5G03440,
AT5G03445, AT5G03640, AT5G03820, AT5G03830, AT5G03870, AT5G03890, AT5G04080, AT5G04238, AT5G04267, AT5G04310, AT5G04350, AT5G04380, AT5G04460, AT5G04550, AT5G04710, AT5G04730, AT5G04760, AT5G04780, AT5G04980, AT5G05010, AT5G05090, AT5G05100, AT5G05300, AT5G05310, AT5G05365,
AT5G05420, AT5G05530, AT5G05650, AT5G05657, AT5G05790, AT5G05795, AT5G05830, AT5G05985, AT5G06020, AT5G06043, AT5G06130, AT5G06330, AT5G06370, AT5G06380, AT5G06440, AT5G06470, AT5G06480, AT5G06490, AT5G06570, AT5G06610, AT5G06670, AT5G06685, AT5G06810, AT5G07040, AT5G07152,
AT5G07260, AT5G07310, AT5G07322, AT5G07330, AT5G07360, AT5G07580, AT5G07620, AT5G07710, AT5G07790, AT5G07800, AT5G07810, AT5G07940, AT5G07980, AT5G08010, AT5G08180, AT5G08230, AT5G08340, AT5G08350, AT5G08430, AT5G08480, AT5G08520, AT5G08650, AT5G08660, AT5G08670, AT5G08680,
AT5G09345, AT5G09445, AT5G09460, AT5G09461, AT5G09462, AT5G09463, AT5G09720, AT5G09800, AT5G09820, AT5G09840, AT5G09850, AT5G10020, AT5G10040, AT5G10060, AT5G10235, AT5G10278, AT5G10290, AT5G10340, AT5G10350, AT5G10460, AT5G10570, AT5G10580, AT5G10590, AT5G10620, AT5G10625,
AT5G10650, AT5G10750, AT5G10820, AT5G10830, AT5G10890, AT5G10970, AT5G10980, AT5G10990, AT5G11020, AT5G11070, AT5G11130, AT5G11140, AT5G11330, AT5G11360, AT5G11370, AT5G11470, AT5G11475, AT5G11500, AT5G11600, AT5G11660, AT5G11900, AT5G11990, AT5G12150, AT5G12236, AT5G12470,
AT5G12890, AT5G12950, AT5G12970, AT5G13090, AT5G13370, AT5G13410, AT5G13760, AT5G13770, AT5G13880, AT5G14080, AT5G14090, AT5G14210, AT5G14370, AT5G14480, AT5G14495, AT5G14770, AT5G14920, AT5G14940, AT5G14970, AT5G15030, AT5G15254, AT5G15260, AT5G15265, AT5G15560, AT5G15640,
AT5G15660, AT5G15670, AT5G15740, AT5G15790, AT5G15845, AT5G15940, AT5G15948, AT5G15950, AT5G16010, AT5G16070, AT5G16110, AT5G16120, AT5G16230, AT5G16285, AT5G16286, AT5G16360, AT5G16450, AT5G16500, AT5G16520, AT5G16567, AT5G16610, AT5G16650, AT5G16680, AT5G16700, AT5G16720,
AT5G16870, AT5G16880, AT5G16950, AT5G17070, AT5G17073, AT5G17080, AT5G17140, AT5G17270, AT5G17440, AT5G17470, AT5G17500, AT5G17570, AT5G17630, AT5G17670, AT5G17730, AT5G17760, AT5G17840, AT5G17847, AT5G17850, AT5G17960, AT5G17980, AT5G18130, AT5G18230, AT5G18245, AT5G18260,
AT5G18310, AT5G18403, AT5G18420, AT5G18460, AT5G18500, AT5G18600, AT5G18650, AT5G18720, AT5G18730, AT5G18740, AT5G18980, AT5G18990, AT5G19060, AT5G19172, AT5G19190, AT5G19257, AT5G19440, AT5G19473, AT5G19700, AT5G19830, AT5G19950, AT5G19960, AT5G20045, AT5G20120, AT5G20180,
AT5G20600, AT5G20610, AT5G20700, AT5G20810, AT5G20840, AT5G20860, AT5G21030, AT5G21080, AT5G21090, AT5G21910, AT5G21970, AT5G22090, AT5G22210, AT5G22310, AT5G22430, AT5G22490, AT5G22530, AT5G22540, AT5G22550, AT5G22555, AT5G22600, AT5G22780, AT5G22791, AT5G22850, AT5G22860,
AT5G22930, AT5G23170, AT5G23200, AT5G23240, AT5G23350, AT5G23360, AT5G23370, AT5G23390, AT5G23400, AT5G23405, AT5G23430, AT5G23460, AT5G23480, AT5G23760, AT5G23830, AT5G23850, AT5G23890, AT5G23970, AT5G24000, AT5G24010, AT5G24050, AT5G24130, AT5G24155, AT5G24220, AT5G24230,
AT5G24355, AT5G24430, AT5G24570, AT5G24593, AT5G24600, AT5G24620, AT5G24680, AT5G24710, AT5G24735, AT5G24750, AT5G25020, AT5G25030, AT5G25040, AT5G25050, AT5G25240, AT5G25280, AT5G25360, AT5G25410, AT5G25470, AT5G25475, AT5G25590, AT5G25840, AT5G26080, AT5G26090, AT5G26100,
AT5G26190, AT5G26220, AT5G26280, AT5G26300, AT5G26330, AT5G26620, AT5G26630, AT5G26680, AT5G26710, AT5G26730, AT5G26740, AT5G26770, AT5G26848, AT5G26912, AT5G27020, AT5G27110, AT5G27120, AT5G27220, AT5G27830, AT5G28040, AT5G28160, AT5G28237, AT5G28491, AT5G28642, AT5G28690,
AT5G28960, AT5G29613, AT5G30520, AT5G33370, AT5G35050, AT5G35430, AT5G35450, AT5G35525, AT5G35580, AT5G35610, AT5G35950, AT5G35960, AT5G35970, AT5G36190, AT5G36200, AT5G37160, AT5G37220, AT5G37250, AT5G37320, AT5G37474, AT5G37478, AT5G37530, AT5G37730, AT5G37740, AT5G37840,
AT5G37860, AT5G37960, AT5G38000, AT5G38070, AT5G38155, AT5G38160, AT5G38195, AT5G38197, AT5G38270, AT5G38310, AT5G38340, AT5G38400, AT5G38510, AT5G38520, AT5G38570, AT5G38650, AT5G38690, AT5G38760, AT5G38790, AT5G38960, AT5G39010, AT5G39020, AT5G39230, AT5G39250, AT5G39330,
AT5G39380, AT5G39410, AT5G39471, AT5G39480, AT5G39490, AT5G39580, AT5G39581, AT5G39785, AT5G39870, AT5G39880, AT5G40150, AT5G40155, AT5G40348, AT5G40470, AT5G40540, AT5G40620, AT5G40640, AT5G40700, AT5G40710, AT5G40830, AT5G40855, AT5G40860, AT5G40960, AT5G40970, AT5G40980,
AT5G41050, AT5G41060, AT5G41100, AT5G41110, AT5G41140, AT5G41180, AT5G41310, AT5G41350, AT5G41380, AT5G41450, AT5G41470, AT5G41620, AT5G41640, AT5G41650, AT5G41685, AT5G41690, AT5G41730, AT5G41740, AT5G41750, AT5G41760, AT5G41800, AT5G41810, AT5G41960, AT5G41970, AT5G42053,
AT5G42200, AT5G42203, AT5G42250, AT5G42310, AT5G42360, AT5G42370, AT5G42405, AT5G42430, AT5G42500, AT5G42504, AT5G42570, AT5G42660, AT5G42720, AT5G42860, AT5G42940, AT5G43000, AT5G43180, AT5G43230, AT5G43390, AT5G43400, AT5G43401, AT5G43535, AT5G43540, AT5G43680, AT5G43790,
AT5G43960, AT5G44040, AT5G44050, AT5G44060, AT5G44080, AT5G44090, AT5G44306, AT5G44410, AT5G44565, AT5G44578, AT5G44582, AT5G44720, AT5G44770, AT5G44894, AT5G44910, AT5G44940, AT5G45000, AT5G45020, AT5G45120, AT5G45170, AT5G45200, AT5G45275, AT5G45310, AT5G45320, AT5G45350,
AT5G45428, AT5G45430, AT5G45480, AT5G45520, AT5G45540, AT5G45720, AT5G45740, AT5G45745, AT5G45780, AT5G45973, AT5G46010, AT5G46080, AT5G46310, AT5G46420, AT5G46500, AT5G46710, AT5G46770, AT5G46780, AT5G46850, AT5G46874, AT5G46900, AT5G46920, AT5G46950, AT5G46960, AT5G46980,
AT5G47060, AT5G47130, AT5G47170, AT5G47430, AT5G47435, AT5G47540, AT5G47550, AT5G47610, AT5G47730, AT5G47740, AT5G47790, AT5G47800, AT5G47900, AT5G47920, AT5G47980, AT5G48060, AT5G48175, AT5G48190, AT5G48200, AT5G48385, AT5G48465, AT5G48470, AT5G48490, AT5G48500, AT5G48605,
AT5G48630, AT5G48640, AT5G48650, AT5G48657, AT5G48660, AT5G48680, AT5G48690, AT5G48740, AT5G48750, AT5G48800, AT5G49015, AT5G49040, AT5G49050, AT5G49170, AT5G49215, AT5G49280, AT5G49320, AT5G49334, AT5G49350, AT5G49530, AT5G49760, AT5G49800, AT5G49900, AT5G49950, AT5G50010,
AT5G50011, AT5G50012, AT5G50060, AT5G50090, AT5G50130, AT5G50150, AT5G50290, AT5G50410, AT5G50780, AT5G50801, AT5G50860, AT5G50900, AT5G50915, AT5G51110, AT5G51270, AT5G51360, AT5G51470, AT5G51570, AT5G51795, AT5G51800, AT5G51880, AT5G51920, AT5G52010, AT5G52070, AT5G52270,
AT5G52280, AT5G52430, AT5G52547, AT5G52580, AT5G52750, AT5G52882, AT5G52975, AT5G53020, AT5G53144, AT5G53451, AT5G53486, AT5G53500, AT5G53570, AT5G53690, AT5G53730, AT5G53740, AT5G53780, AT5G53790, AT5G53810, AT5G53820, AT5G53880, AT5G53990, AT5G54020, AT5G54067, AT5G54148,
AT5G54210, AT5G54360, AT5G54460, AT5G54480, AT5G54790, AT5G54930, AT5G54980, AT5G55140, AT5G55430, AT5G55507, AT5G55530, AT5G55580, AT5G55830, AT5G55950, AT5G55970, AT5G56040, AT5G56050, AT5G56060, AT5G56100, AT5G56120, AT5G56220, AT5G56365, AT5G56369, AT5G56430, AT5G56440,
AT5G56480, AT5G56530, AT5G56560, AT5G56590, AT5G56690, AT5G56745, AT5G56790, AT5G56880, AT5G56890, AT5G56920, AT5G57010, AT5G57060, AT5G57130, AT5G57150, AT5G57330, AT5G57500, AT5G57510, AT5G57580, AT5G57730, AT5G57840, AT5G57887, AT5G57910, AT5G58000, AT5G58120, AT5G58150,
AT5G58160, AT5G58200, AT5G58340, AT5G58370, AT5G58390, AT5G58490, AT5G58610, AT5G58640, AT5G58784, AT5G58900, AT5G59000, AT5G59050, AT5G59055, AT5G59105, AT5G59210, AT5G59270, AT5G59390, AT5G59450, AT5G59460, AT5G59540, AT5G59660, AT5G59732, AT5G59770, AT5G59790, AT5G59830,
AT5G59840, AT5G59900, AT5G59940, AT5G60142, AT5G60150, AT5G60370, AT5G60400, AT5G60470, AT5G60610, AT5G60630, AT5G60650, AT5G60700, AT5G60720, AT5G60730, AT5G60966, AT5G61120, AT5G61190, AT5G61330, AT5G61390, AT5G61400, AT5G61412, AT5G61560, AT5G61570, AT5G61680, AT5G62080,
AT5G62150, AT5G62576, AT5G62660, AT5G62800, AT5G62820, AT5G62890, AT5G62910, AT5G63020, AT5G63063, AT5G63100, AT5G63135, AT5G63180, AT5G63190, AT5G63240, AT5G63250, AT5G63260, AT5G63410, AT5G63520, AT5G63640, AT5G63690, AT5G63710, AT5G63930, AT5G64030, AT5G64150, AT5G64341,
AT5G64342, AT5G64343, AT5G64401, AT5G64450, AT5G64735, AT5G64780, AT5G64816, AT5G64950, AT5G65000, AT5G65005, AT5G65170, AT5G65240, AT5G65300, AT5G65305, AT5G65320, AT5G65440, AT5G65445, AT5G65480, AT5G65490, AT5G65533, AT5G65535, AT5G65540, AT5G65600, AT5G65650, AT5G65660,
AT5G65687, AT5G65920, AT5G65980, AT5G66070, AT5G66090, AT5G66370, AT5G66500, AT5G66530, AT5G66535, AT5G66600, AT5G66607, AT5G66815, AT5G66817, AT5G66820, AT5G66930, AT5G66950, AT5G67020, AT5G67040, AT5G67090, AT5G67120, AT5G67170, AT5G67340, AT5G67350, AT5G67460, AT5G67490,
ATAN11, ATARD2, ATAUX2-11, ATB' DELTA, ATBFRUCT1, ATBRXL2, ATCHX1, ATCHX7, ATCHX8, ATCRT1, ATCS, ATCSA-1, ATCSLC08, ATCTH, ATDAD1, ATECP31, ATFP8, ATG18D, ATG18G, ATG2, ATG8B, ATG8E, ATGP4, ATH1, ATHB13,
AtIPCS1, AtIPCS2, AtIPCS3, ATK2, ATK3, ATL2, ATL3, ATL4, ATL4H, ATL5, ATL9, ATLP-1, ATM, ATMAK3, ATMND1, ATMPK13, AtMYB103, ATMYC1, ATN, ATPK7, ATPMEPCRD, AtRZ-1b, AtS40-3, ATSAC1, ATSDI1,
ATSERAT3;1, ATSK12, ATTPPA, ATTPS6, ATX1, AUF1, AUG4, AUG7, AVP1, AXL, AXR4, AZG2, B ALPHA, B120, B160, BAK1, BAM2, BAM3, BAP2, BAS1, BBX12, BBX13, BBX15, BBX17, BBX19,
BBX26, BBX28, BBX8, BCAT7, BCE2, BEE2, BEH3, BETA-OHASE 1, BETA-OHASE 2, BG1, BG5, BGAL10, BGAL9, BGLU11, BGLU12, BGLU16, BGLU28, BGLU36, BGLU40, BGLU7, BG_PPAP, bHLH104, bHLH121, BIK1, BIN2,
BIP2, BKI1, BLH11, BLH7, BLI, BLT, BMY3, BNS, BOB1, BON2, BOR1, BPA1, BPC2, BPC3, BPS2, BRC1, BRG2, BRIZ1, BRK1, BRL1, BRL2, BRL3, BRS1, BSK5, BSK6,
BSL1, BSMT1, BTI2, BUBR1, BXL1, bZIP, bZIP16, bZIP19, bZIP2, BZIP25, BZIP27, bZIP4, bZIP5, BZIP53, bZIP6, bZIP68, bZIP7, bZIP70, BZIP9, BZO1, BZO2H1, BZR1, BZS1, C/VIF2, CA2,
CAB2, CAD1, CALS1, CAM5, CAND1, CARB, CASP, CASP3, CASP5, CAT9, CAX9, CB5-B, CB5-C, CB5LP, CBF1, CBF4, CBL10, CBSX6, CCA1, CCB1, CCH, CCMH, CCOAMT, CCP2, CCR1,
CCR2, CCT, CDC20.2, cdc2cAt, CDC48, CDF1, CDF2, CDKB2;2, CDKD1;1, CDPK2, CDPK6, CDPK9, CDPMEK, CDS4, CDT1, CEL3, CEN2, CEP1, CEP2, CER7, CERK1, CESA9, CF9, CH1, CHI,
CHR11, chr31, CHR38, CHR4, CHUP1, CHX12, CHX18, CHX20, CHX21, CIB1, CIB5, CID12, CID4, CIL, CINV2, CIP1, CIPK1, CIPK15, CIPK21, CIPK4, CK1, CKA1, CKI1, ckl12, CKS,
CKX6, CLC-A, CLE16, CLE17, CLE18, CLE19, CLE22, CLE25, CLE40, CLE41, CLE44, CLE45, CLE9, CLL2, CLO4, CLPB2, CLPS5, CML11, CNGC1, CNGC14, CNGC15, CNGC5, CNGC8, CNX1, CO,
COI1, COL2, COL9, CP12-1, CP12-3, cpHsc70-2, CPK1, CPK2, CPK25, CPK5, CPK6, CPL5, Cpn60beta2, cPT6, CR4, CRCK1, CRF1, CRF11, CRF12, CRF2, CRF4, CRF5, CRF6, CRK1, CRK11,
CRK18, CRK19, CRK2, CRK27, CRK3, CRK4, CRLK2, CRN, CRR3, CRR6, CRS1, CRY2, CSD2, CSDP1, CSLA01, CSLA02, CSLA10, CSLA14, CSLB03, CSLD2, CSLG2, CSN5A, CSN6B, CSP3, CST,
CSTF77, CSY2, CUC1, CUC3, CUL1, CUL3B, CVP2, CW9, CWINV2, CXE12, CXE5, CXIP4, CYCA1;1, CYCA1;2, CYCA2;4, CYCA3;4, CYCB1;3, CYCB2;2, CYCB2;4, CYCB3;1, CYCD3;1, CYCD3;2, CYCD3;3, CYCP3;2, CYCP4;1,
CYP51G1, CYP702A8, CYP705A12, CYP705A32, CYP708A2, CYP709B1, CYP711A1, CYP712A1, CYP715A1, CYP71A23, CYP71A24, CYP71A25, CYP71B12, CYP71B20, CYP71B28, CYP71B36, CYP71B5, CYP721A1, CYP722A1, CYP735A2, CYP76C2, CYP76C3, CYP76C6, CYP77B1, CYP78A8,
CYP78A9, CYP79A2, CYP81D1, CYP81D4, CYP81D5, CYP81G1, CYP86A2, CYP86A4, CYP86B1, CYP94B3, CYP94C1, CYP96A9, CYP98A9, CYS2, D2HGDH, D6PK, D6PKL1, DA1, DABB1, DAD1, DAG1, DAG2, DAR2, DAR3, DAR6,
DAR7, DBP1, DCL1, DCL3, DDI1, DEG12, DEL1, DEL2, DELTA-OAT, DFC, DFD, DFL1, DFO, DGK3, DGK6, DGK7, DGL, DGR1, DGS1, DHDPS1, DHNAT1, DHS1, DI21, DIC2, DIN11,
DIN9, DIR1, DJ1A, DL1C, DML1, DML2, DMP1, DMS11, DMT2, DNF, DOF2, DOT5, DPA, DPA4, DPE1, DPMS3, DREB19, DREB2A, DREB2B, DRIP1, DRIP2, DRM1, DRNL, DRT101, DSEL,
DSI-1VOC, DSK2, DSS1(V), DTA2, DTA4, DUF 10, DUF2, DUF6, DWA2, DXR, E2F3, EB1a, EB1B, EBF1, EBS3, EC1.3, EC1.4, ECA2, ECA4, ECHIA, ECIP1, ECT1, ECT2, ECT3, ECT5,
ECT8, ECT9, EDA14, EDA16, EDA18, EDA21, EDA3, EDA34, EDA35, EDA36, EDA40, EDE1, EDF3, EDL3, EDM2, EDR2, EDS16, EDS5, EFE, EGY1, EHB1, EHD1, EIF2 BETA, EIF4A-2, EIF4A1,
EIF4G, eIF6B, EIL3, EIN2, EIN3, ELC-Like, ELF3, ELF4, ELF4-L3, ELF6, ELIP1, ELO1, ELO3, ELP, EM1, EMB1080, emb1129, emb1441, EMB1467, EMB1865, EMB1923, emb1974, emb1997, emb2170, EMB2217,
EMB2279, emb2738, emb2746, EMB2752, EMB2754, EMB2757, EMB2758, EMB2763, EMB2770, EMB2794, EMB2799, EMB3011, EMB3105, EMB3108, EMB3144, EML2, ENDO2, ENDO3, ENDO5, ENGase85A, ENGase85B, ENODL10, ENODL14, ENODL16, ENODL4,
ENODL5, ENODL9, ENT4, ENT6, EOL2, EP3, EPS1, ERD15, ERD2, ERD4, ERD6, ERD7, ERF10, ERF104, ERF73, ERF8, ERH3, ERL2, ESC, ESL1, ETFALPHA, ETO1, EXL2, EXL6, EXL7,
EXLA2, EXO, EXO70B1, EXO70F1, EXO70H4, EXO84B, EXPA1, EXPA14, EXPA20, EXPB3, EXPB6, EXT12, EXT3, F8H, FAC1, FAD2, FAF1, FAF2, FAF4, FAP2, FAS2, FBA4, FBH2, FBH4, FBP7,
FBW2, FD3, FDH, FDM1, FED A, Fh5, FH6, FH8, FHL, FIM1, FIO1, FIP1, FKBP13, FKD1, FLA10, FLA11, FLA12, FLA17, FLA20, FLD, FLS6, FMA, FMO, FOA1, FOLB3,
FOLK, FPS1, FQR1, FRA8, FRD3, FRS4, FTIP1, FTSH6, FTSH8, FtsHi1, FTSZ1-1, FTSZ2-1, FUR1, FUS5, FUT11, FUT2, FUT5, G-TMT, G3Pp2, G6PD1, G6PD2, GA2OX2, GA2OX4, GAD, GAD4,
GAE4, GAE5, GAE6, GAI, GALS1, GALT1, GAMMA CAL2, GAMT2, GAPA-2, GAPCP-1, GASA3, GAT1_2.1, GATA1, GATA12, GATA14, GATA15, GATA19, GATA23, GATA26, GATA27, GATA3, GATA5, GATA6, GATL2, GATL3,
GATL5, GAUT12, GAUT2, GBF6, GC1, GCP2, GDCH, GDPD4, GDU4, GDU6, GER3, GEX1, GF14 PHI, GGH1, GGPS1, GGPS2, GGT2, GGT3, GH3.9, GH9B18, GH9B8, GH9C2, GID1A, GID1B, GID1C,
GL3, GLB1, GlcNAc1pUT1, GLIP3, GLP6, GLP7, GLR2.2, GLR2.7, GLR2.9, GLR3.5, GLR3.6, GLTP2, GLU1, GLU2, GLX1, GLX2-1, GLX2-5, GLYI8, GMI1, GMII, GONST4, GOS12, GOX2, GP ALPHA 1, GPAT1,
GPCR, GPK1, GPP1, GPT1, GPX2, GRF1, GRF2, GRF3, GRF4, GRF5, GRF6, GRF8, GRI, GRP16, GRP23, GRXC1, GS2, GSH1, GSL03, GSL04, GSL1, GSL11, GSL12, GSO1, GSTF10,
GSTF11, GSTF5, GSTL1, GSTL3, GSTT2, GSTU1, GSTU10, GSTU13, GSTU22, GSTU25, GSTU26, GSTU3, GSTU4, GT13, GTA2, GTC2, GTE6, GTL1, GulLO3, GulLO4, GUS1, GUS2, GUT1, GUT2, GXMT1,
H2AXA, HA11, HA5, HA6, HAB1, HAC2, HAC5, HAE, HAM1, HAM4, HAP6, HAP8, HAT1, HAT2, HAT3, HB-2, HB1, HB2, HB20, HB21, HB22, HB23, HB25, HB30, HB32,
HB33, HB40, HBP1, HCA2, HCF106, HCF153, HCHIB, HDG1, HDG12, HDG2, HDG4, HDG8, HDK, HEB1, HEMA3, HEMD, HEME2, HEMG2, HEN1, HERK1, HIPP27, HIR2, HISN6B, HIT3, HK1,
HK2, HKT1, HL, HLL, HLS1, HMGS, HO4, HOL1, HON5, Hop3, HRB1, HRD, HRS1, HSD2, HSF1, HSF4, HSFA2, HSFA6B, HSFA8, HSFB4, HSP18.2, HSP60, HSP81-3, Hsp81.4, HSPRO2,
HTA11, HTA2, HTA6, HTB2, HTB4, HUA1, HVA22A, HVA22B, HVA22F, HXK3, HYH, IAA15, IAA16, IAA18, IAGLU, IAR4, IBR3, ICDH, ICK1, ICU2, IDD1, IDD11, IDD14, IDD16, IDD2,
IDD7, IDH-III, IDH-IV, IDH-VI, IDH2, IDL1, IDN2, IKU1, ILL1, ILP1, ILR1, IMB1, IMPA-1, IMPA-5, IMPA-6, IMPA-7, INT4, INV-E, IPMI2, IPP1, IQD1, IQD11, IQD12, IQD13, IQD14,
iqd15, IQD22, IQD25, IQD28, IQD29, iqd32, iqd33, Iqd4, IQD5, IQD6, iqd9, IRE1-1, IRE1A, IREG1, IRT2, IRT3, IRX15-L, IRX6, ITN1, ITPK4, IYO, J20, J8, JAL23, JAL34,
JMJ18, JP630, JR1, KAC1, KAN2, KAN3, KAT1, KCO2, KCO3, KCS15, KCS18, KCS19, KCS9, KEA1, KICP-02, KIN10, KIN11, KINESIN-13A, KIWI, KLCR2, KNAT7, KNU, KP1, KRP6, KT1,
KT2, KT5, KUF1, KUOX1, KUP5, KUP6, LAC8, LACS3, LARP6b, LAS, LATE, LAX1, LAX3, LBD10, LBD15, LBD18, LBD2, LBD35, LBD4, LBD7, LBD8, LBO1, LCB1, LCBK2, LCR,
LCR15, LCR16, LCR17, LCR2, LCR23, LCR29, LCR3, LCR30, LCR31, LCR33, LCR39, LCR40, LCR47, LCR48, LCR54, LCR57, LCR62, LCR66, LCR68, LCR69, LCR7, LCR82, LD, LDA, LDL1,
LEC2, LEJ2, LEP, LEW1, LGO, LGT5, LGT8, LGT9, LHCB2.1, LHT2, LHW, LINC3, LIP1, LKP2, LNG1, LOG2, LOG3, LOG4, LOG5, LOH2, LOJ, LOL1, LOX3, LOX5, LP1,
LPAT3, LPAT4, LPP2, LPP3, LPP4, LPPbeta, LPPepsilon1, LPPepsilon2, LPR1, LpxA, LpxB, LRL1, LSH1, LSH7, LSM6A, LTI30, LTI78, LTL1, LUG, LUH, LUL4, LUP1, LYK3, LYM1, MAC3A,
MAF4, MAKR2, MAKR5, maMYB, MAP65-1, MAP65-7, MAP70-2, MAP70-5, MAPKKK14, MAPKKK16, MAPKKK5, MAPKKK6, MAPKKK7, MBD9, MBP2, MC6, MC8, MCA1, MCA2, MCM5, MEE11, MEE14, MEE21, MEE23, MEE40,
MEE44, MEE45, MEE47, MEE55, MEE62, MEE65, MEE8, MEF21, MEF3, MEF7, MES11, MES16, MES17, MES18, MES3, MES5, MES7, MFDX1, MFP2, MGL, MGP, MGP1, MIF1, MIF2, MIOX4,
MIOX5, MIR156a, MIR157a, MIR158b, MIR159a, MIR159b, MIR160b, MIR160c, MIR162b, MIR163, MIR166b, MIR166c, MIR166d, MIR166e, MIR166f, MIR167a, MIR167c, MIR168a, MIR169e, MIR169l, MIR169n, MIR171c, MIR172d, MIR319a, MIR390a,
MIR391, MIR393b, MIR394a, MIR395a, MIR395b, MIR395d, MIR396a, MIR397a, MIR398a, MIR399a, MIR399b, MIR399c, MIR407, MIR414, MIR417, MIR418, MIR426, MIR776, MIR781a, MIR822, MIR824, MIR830, MIR831, MIR837, MIR839,
MIR849, MIR862, MIR864, MIR866, MIR867, MKK4, MKK6, MKK7, MLO10, MLO12, MLO13, MLO2, MLO6, MLP165, MLP168, MMD1, MMZ1, MNS2, MOB1-like, MOD1, MOL1, MORF1, MORF3, MORF9, MOT1,
MP, MPC, MPK1, MPK14, MPK16, MPK17, MPK20, MPPalpha, MRD1, MRL7, MS5, mSFC1, MSI1, MSI3, MSL5, MSL6, MSL9, MSP2, MSR1, MSRA5, MSRB2, MST1, MT2A, MT2B, MTHFR1,
MTHFR2, mtHsc70-1, mtLPD2, MTM2, MTO1, MTO2, MTO3, MUB1, MUB4, MUM2, MUTE, MYA1, MYA2, MYB0, MYB1, MYB100, MYB102, MYB104, MYB105, MYB113, MYB117, MYB118, MYB119, MYB16, MYB17,
MYB29, MYB3, MYB33, MYB37, MYB3R2, MYB41, MYB5, MYB50, MYB55, MYB58, MYB59, MYB6, MYB60, MYB61, MYB68, MYB69, MYB73, MYB78, MYB80, MYB82, MYB84, MYB86, MYB87, MYB9, MYB92,
MYB99, MYBC1, MYC4, MYR1, MYR2, NAC004, NAC005, NAC014, NAC019, NAC020, NAC028, NAC032, NAC036, NAC044, NAC046, NAC047, NAC049, NAC050, NAC057, NAC075, NAC077, NAC083, NAC088, NAC095, NAC096,
NAC097, NAC101, NAC105, NAC6, NADP-ME1, NADP-ME2, NADP-ME3, NADP-ME4, NAK, NAKR1, NANA, NAP, NAP1;1, NAP57, NAT7, NAT8, NCBP, NCED3, NCLPP7, NdhL, NdhN, NdhS, NDL2, NDP1, NDPK2,
NET1C, NET1D, NET2D, NET4A, NET4B, NF-YA3, NF-YA5, NF-YA6, NF-YA9, NF-YB11, NF-YB8, NF-YC11, NF-YC8, NFU3, NFU4, NFU5, NGA4, NHL12, NHL25, NIA1, NIK3, NIMIN-2, NIP2, NIP2;1, NIP3;1,
NIP5;1, NIP6;1, NKS1, NLP7, NodGS, NOL, NP3, NPC2, NPG1, NPGR2, NPH3, NPH4, NPR1, NPR3, NPU, NPX1, NPY3, NPY5, NRAMP1, NRAMP2, NRP1, NRPB10, NRPB3, NRPB5, NRPB6A,
NRPB9B, NRPD1A, NRT1.9, NS1, NSP1, NSP5, NST1, NTF2A, NTL, NTL9, NTMC2T2.1, NTMC2T6.1, NTRB, NTT1, NUDT17, NUDT18, NUDT3, NUDT5, NUDX25, NUDX27, NUP1, NVL, NYC1, OASB, OBE1,
OBF5, OBP2, OBP3, OCT1, OCT2, OEP37, OFP1, OFP12, OFP16, OFP17, OFP2, OFP7, OMT1, OPCL1, OPS, OPT3, OPT5, ORC3, ORC4, ORP4C, OSB4, OTP43, OVA1, OVA2, OVA5,
OXS2, OXS3, P4H5, PAA1, PAB1, PAC1, PAD3, PAD4, PAG1, PAL3, PAO5, PAP1, PAP15, PAP17, PAP19, PAP2, PAP20, PAP22, PAP25, PAP29, PAPS3, PARP1, PBB2, PBE1, PBL1,
PCME, PCR11, PCS1, PDCB3, PDCB4, PDE135, pde194, PDE320, PDE340, PDE345, PDF1.2c, PDF2, PDF2.1, PDIL1-4, PDIL1-5, PDIL2-2, PDLP1, PDLP6, PDX1.2, PDX2, PECT1, PEI1, PELPK2, PEN1, PEPC1,
PER4, PERK1, PERK3, PERK8, PEX11A, PEX12, PEX22, PEX3, PFK5, PG1, PGA4, PGDH, PGI1, PGIP1, PGK1, PGM2, PGR3, PGR7, PGSIP1, PGSIP3, PHB, PHB7, PHIP1, PHO1, PHOT1,
PHP, PHS2, PHT1;2, PHT1;4, PHT1;5, PHT3;3, PHT4;1, PHT4;2, PHV, PHYE, PHYLLO, PI, PI4K GAMMA 4, PID, PIF3, PIF7, PIL2, PIN3, PIN4, PIN6, PIP1;5, PIP1B, PIP5K2, PIP5K3, PIP5K4,
PIP5K9, PIRL1, PIRL6, PKT3, PLA-I{beta]2, PLA-I{gamma}1, PLA2-ALPHA, PLA2-DELTA, PLC5, PLC9, PLDALPHA3, PLDDELTA, PLDEPSILON, PLDP2, PLIM2b, PLL1, PLP3a, PLP6, PLR1, PLT2, PMD2, PME1, PME3, PME44, PME61,
PMH2, PMI15, PNP-A, PnsB1, PnsB2, PnsB4, PNT1, POK2, POL, POLD4, POLGAMMA1, POLGAMMA2, POR C, PP2-A1, PP2-A10, PP2-A13, PP2-A2, PP2-B10, PP2-B12, PP2-B14, PP2AA3, PPa2, PPAN, PPC3, pPLAIIIbeta,
PPR596, PPX2, PRA1.B6, PRA1.G2, PRA1.H, PRA7, PRAF1, PRE5, PRF1, PRK, PRK1, PRK4, PRK5, PRL1, PRMT3, PRMT6, PROPEP2, PROPEP3, PROT2, PRPL11, PRS, Prx37, PRXCA, PRXQ, PSBQA,
PSD, PSK1, PSK4, PSK5, PSK6, PSKR2, PSY1R, PTAC18, PTB3, PTL, PTM, PTR1, PTR4, PUB17, PUB22, PUB23, PUB29, PUB43, PUM11, PUM17, PUM18, PUM4, PUM7, PUP1, PUP16,
PUP2, PUP5, PUP6, PUX1, PUX3, PUX4, PWD, PWP2, PXMT1, PXY, PYD1, PYL4, PYL7, PYRB, QRT2, QWRF2, RAB11c, RAB28, RAB7A, RAB8, RABA1c, RABA1d, RABA1i, RABA2b, RABA2c,
RABA4B, RABC2A, RABG3B, RAC10, RAC3, RACK1B_AT, RAD23D, RAD4, RAD9, RALFL13, RALFL26, RALFL3, RAP2.2, RAV2, RBCS3B, RBL14, RBL15, RBL4, RBP-DR1, RCE1, RCI2A, RCY1, RD28, RDR6, RDUF2,
REM1, REM22, REV7, RGE1, RGF2, RGF4, RGF5, RGF7, RGL2, RGLG2, RGP1, RGP2, RGS1, RHA2B, RHA3B, RHD1, RHD4, RHD6, RHL1, RHM3, RIC10, RIC6, RIC7, RIN4, RING,
RIP1, RIP2, RIP4, RK2, RKD1, RKF1, RKP, RLK4, RLK902, RLP1, RLP19, RLP21, RLP24, RLP29, RLP34, RLP38, RLP48, RLP56, RLP7, RMA2, RNS3, ROC1, ROC5, ROC7, ROP1,
ROP9, ROPGEF10, ROPGEF11, ROPGEF2, ROPGEF5, ROS4, ROXY1, RPAC43, RPB5E, RPK1, RPK2, RPL, RPL12-B, RPL15, RPL18AA, RPN10, RPS14, RPS2, RPS28, RPT2, RPT5B, RPT6A, RR20, RR22, RRP41,
RS27A, RS2Z33, RSZ22, RTFL10, RTFL18, RTFL2, RTFL20, RTFL5, RTFL6, RTFL7, RTFL9, RUG1, RUL1, RUXF, RVE2, RXF12, SAC51, SAE2, SAM-2, SAM1, SAP130a, SAR1, SARD1, SARK, SAUR36,
SBI1, SBT4.12, SC3, SCAB1, SCAR4, SCE1, SCI1, SCL14, SCL3, SCL30, SCO3, scpl10, SCPL15, scpl17, scpl20, SCPL27, scpl28, scpl3, SCPL45, scpl48, scpl50, SCR, SCRL20, SCRL21, SCRM2,
SCY1, SDG11, SDG29, SDG37, SDH8, SDN2, SDP1-LIKE, SDP6, SDR1, SDR5, SDS, SE, SEC8, SEOR1, SEP2, SEP4, SERAT2;1, SERK1, SERK2, SERK5, SESA1, SETH2, SETH3, SETH6, SEU,
SEX1, SFH3, SFP1, SFR2, SGP1, SGR5, SGR9, SHB, SHM7, SHN1, SHP1, SHP2, SHR, SHV3, SHW1, SHY2, SIAR1, SIG4, SIP1;2, SIP2;1, SIP4, SIR, SK 11, SK12, SK13,
SK4, SK41, SK6, SKIP2, SKIP5, SKOR, SKP2B, SKS1, sks10, sks17, sks18, SLAH1, SLAH2, SLD2, SLK1, SLY1, SmD3, SMO2-2, SNAP33, SNC4, SNOR95, SNRK2.2, SOG1, SOL1, SON1,
SOS2, SOS3, SP1L2, SP1L4, SPA3, SPA4, SPC98, SPCH, SPDS1, SPH1, SPH8, SPHK2, SPI, SPK1, SPL, SPL15, SPL4, SPL5, SPL7, SPP1, SPP2, SPPL3, SPPL4, SPS1, SPS3F,
SPX2, SQE6, SQS1, SR, SR1, SR34b, SRF1, SRF3, SRF6, SRF7, SRF8, SRG1, SRT2, SSI2, SSL1, ST2B, STH, STM, STN1, STN8, STP14, STP4, STRS2, STT3A, SUA,
SUC5, SULTR1;3, SULTR4;2, SUP, SUR1, SURF1, SUS3, SUS6, SUT4, SUVH1, SUVH5, SUVH9, SUVR2, SVB, SVL3, SVR7, SWC2, SWEET3, SWEET4, SWEET9, SWI2, SWI3A, SYD, SYN2, SYP112,
SYP124, SYP21, SYP23, SYP42, SYP71, SYP72, SYTB, SYTD, TADA, TAG1, TAP38, TAPX, TAR2, TAS1A, TAS1C, TAS3b, TASIR-ARF, TBL1, TBL26, TBL28, TBL32, TBL35, TBL36, TBL38, TBL43,
TBL6, TBL8, TBP2, TCP1, TCP20, TCP4, TCP8, TCX2, TES, TET5, TET6, TFIIB, TGA9, TGG1, TH8, THA1, THE1, THO1, THY-1, TIC110, Tic20-V, TIC21, Tic22-III, Tic32-IVa, TIFY8,
TIM13, TIM17-2, TIM50, TIM8, TIP, TIR1, TK1b, TKI1, TLP-3, TLP10, TLP3, TLP9, TMAC2, TMK1, TMKL1, TMN6, TMT1, TMT2, TO2, TOC120, TOC132, TOC34, TOC64-V, TOC75-IV, TOE2,
TOM20-3, TOM22-V, TOPP5, TOPP6, TOR, TPI, TPPB, TPR10, TPR12, TPR16, TPR2, TPS2, TPS4, TPS7, TRB2, TRE1, TRFL10, TRFL5, TRFL6, TRM11, TRM14, TRM15, TRM24, TRM28, TRM31,
TRN2, TRP1, TRX1, TSA1, TSL, TT12, TT16, TT7, TTR1, TUA1, TUB3, TUB5, TUBG1, Tudor2, TY1, U2.2, U2.4, U2.7, U2B'', U3B, UAP56a, UBA1, UBC22, UBC29, UBC30,
UBC31, UBC35, UBC36, UBC6, UBL5, UBP1, UBP16, UBP18, UBP1A, UBP21, UBP23, UBP5, UBQ12, UBQ3, UCH2, UCP5, UGD3, UGE1, UGE2, UGE3, UGT71B1, UGT71B5, UGT71B6, UGT71C3, UGT72E2,
UGT73B2, UGT74F1, UGT75B1, UGT76C2, UGT76E1, UGT85A3, UGT85A5, UMAMIT20, UMAMIT21, UMAMIT23, UMAMIT24, UMAMIT3, UMAMIT31, UMAMIT41, UMAMIT45, UMAMIT8, UMAMIT9, UNE12, UNE2, UNE6, UPF3, UPL4, UPS1, UPS2, URH1,
UTR2, UTr7, UVR3, UXS6, VAL3, VAMP713, VAMP725, VAMP727, VAT1, VDAC2, VIK, VIM5, VIP4, VLN1, VLN2, VLN3, VLN4, VPS22, VPS28-1, VPS28-2, VPS35C, VPS46.2, VPS60.1, VSR3, VSR6,
WAK1, WAK4, WAVE2, WAVH1, WHY3, WIH1, WIH2, WIH3, WIP1, WIP3, WLIM2b, WNK3, WNK5, WNK7, WOX13, WOX14, WOX4, WOX8, WPP1, WRKY11, WRKY15, WRKY17, WRKY18, WRKY20, WRKY21,
WRKY25, WRKY28, WRKY29, WRKY30, WRKY32, WRKY39, WRKY4, WRKY41, WRKY48, WRKY51, WRKY54, WRKY59, WRKY61, WRKY65, WRKY66, WRKY70, WRKY8, WVD2, XBCP3, XCP1, XCP2, XERO1, XGD1, XIF, XIP1,
XLG2, XPB1, XPB2, XPL1, XTH10, XTH11, XTH14, XTH28, XTH29, XTH8, XTH9, XYL4, XYLT, XYP2, YSL1, YSL3, YSL8, YUC7, ZAT11, ZCF61, ZFP2, ZFP8, ZIF1, ZIFL2, ZIGA4,
ZIP1, ZIP2, ZIP6, ZIP7, ZML1, ZPR1, ZR3
